# SREBP1 19666523 ChIP-Seq LIVER Mouse

Organism: Mus musculus
Source: Enrichr library ChEA 2022
Set type: target genes near binding peaks of a transcription factor in ChIP experiments
Resource: https://maayanlab.cloud/chea3/

Genes (567):
Aacs, Abcc2, Abcc6, Abhd11, Acacb, Acly, Acss2, Adam23, Adam30, Adck2, Adcy1, Agtpbp1, Aip, Akap10, Aldh18a1, Aldh2, Aldob, Alkbh8, Anapc1, Angel1, Ankrd17, Ankrd24, Ankrd28, Ap2m1, Apbb1ip,
Aph1a, Apoe, Arhgef12, Arhgef7, Arid3a, Arih1, Armc1, As3mt, Asb15, Aspscr1, Atf3, Atg2a, Atp6v1d, Atp6v1e2, Azi2, B3galnt2, B4galt1, Banp, Bcl10, Bcl2, Bcl2l11, Bcl6, Bmf, Bok, Bpnt1,
Bri3bp, Btf3l4, Btrc, Bub1b, Bub3, Bud13, Bysl, Bzw1, Cacna2d2, Cadm1, Calcoco1, Capg, Caskin1, Casp3, Casp7, Ccdc57, Ccdc59, Ccdc90b, Cct8, Cdc50a, Cdca3, Cdh16, Cdh20, Cdipt, Cdk5,
Cebpa, Cebpg, Cenpo, Cenpt, Chd9, Chmp4b, Cilp, Clcn3, Cldn12, Cldn3, Clec11a, Clp1, Clpx, Cnga3, Cnih4, Coil, Commd9, Cope, Coq2, Cox18, Crtac1, Csnk1a1, Csnk2a1, Csnk2b, Cstb,
Ctdp1, Ctnnbip1, Cul4a, Cutc, Dapk2, Dazap2, Ddah1, Ddost, Ddx20, Ddx27, Ddx49, Decr2, Dffa, Dhx37, Dlg2, Dmrtc2, Dnajc9, Dnm1l, Drap1, Dse, Dvl3, Dync1h1, Dync1i2, Edem1, Efna1,
Ehbp1, Eif2b4, Eif2s1, Eif3e, Eny2, Epas1, Eps15, Ercc2, Erh, Ern1, Errfi1, Esr1, Erf, Extl1, Fasn, Fau, Fbxl19, Fbxl22, Fbxo4, Fgd2, Fgd4, Fgf22, Fgfr3, Fhit, Flad1,
Flrt2, Fmn2, Fmo5, Fn1, Fntb, Foxa3, Foxn4, Fut8, Fxyd4, Gabarap, Gabrd, Gad2, Gadd45a, Gal3st3, Gapdhs, Rgs16, Gfod1, Gja10, Gne, Gng12, Gng2, Gng4, Gnpnat1, Gpam, Gphn,
Gpr85, Grem2, Grik4, Grin1, Grina, Grk4, Grm4, Grm7, Gsk3a, Gss, Gtpbp2, Hcfc1r1, Hdgf, Heatr5a, Herpud2, Hey1, Heyl, Hint3, Hmx2, Homer3, Hoxc13, Hpse, Hsd17b2, Hspb3, Htr5a,
Hus1b, Ifit2, Ift20, Ift74, Igfbp1, Impact, Insig1, Irak3, Irf2, Itpr1, Josd2, Jun, Kbtbd2, Kcna5, Kcnk5, Kcnk6, Kctd14, Kif13a, Kif17, Kif21b, Kif3b, Klc2, Klf3, Klrg1, Kpna2,
Krcc1, Lactb2, Lamp1, Lars2, Lbx1, Lctl, Lemd2, Leng8, Leo1, Lep, Letm1, Lhx9, Lipa, Lipi, Lmbrd2, Lmln, Lmnb2, Lnx2, Lpin1, Lpp, Lrp1b, Lrpprc, Lrrc4b, Lrrc9, Lrrk1,
Lrrn1, Lsm10, Lsm5, Lyrm4, Lzic, M6pr, Mad1l1, Mad2l1bp, Malt1, Man1b1, Map2k4, Mapk6, Mapkapk5, Mat2a, Max, Mbnl2, Mdh1, Med20, Med22, Mfn2, Mkln1, Mknk2, Mmachc, Mogat1, Mon1a,
Mreg, Mrpl14, Mrpl49, Mrps16, Mrps28, Mrps35, Msra, Mtfr1, Mtif3, Mttp, Mxi1, Myo1g, Mysm1, Ncbp2, Ncln, Ncoa1, Ncor2, Ndst1, Ndufa5, Ndufa7, Ndufb2, Nedd4l, Nek7, Nenf, Neto1, Nfatc1,
Nfkbib, Ngfr, Notch2, Notum, Nrap, Nrn1l, Nrtn, Nsun2, Ntf3, Ntrk2, Ntsr2, Nudcd1, Nudt13, Nup153, Nup54, Nup93, Nvl, Osbpl11, Osbpl1a, Pabpc4, Pacsin3, Pafah2, Pank4, Pag1, Paqr9,
Pax1, Pcolce2, Pdcd4, Pdk1, Pecam1, Pes1, Pex14, Pex2, Pgc, Pglyrp2, Phf12, Phf23, Phkg2, Pigz, Pim1, Pip5k1a, Plekhb1, Plekhg2, Plod1, Pls3, Plxnd1, Pnpt1, Pnrc1, Podxl, Pofut1,
Pole3, Polrmt, Pou6f1, Ppa1, Ppid, Ppm1b, Ppp1r13l, Ppp1r3a, Ppp2r5b, Ppp6c, Prcc, Prdx2, Prh1, Prkab2, Prkcz, Prpf31, Prpf4b, Prr14, Pskh1, Psmb2, Psmd3, Ptch2, Ptges2, Ptprd, Ptprg,
Puf60, Purb, Pygl, Qrich1, Qsox1, R3hdm1, Rab1b, Rab39b, Rad23b, Ralyl, Ramp1, Ranbp1, Rangap1, Rap2a, Rapgef4, Rbl2, Rbm28, Rbm6, Rbms3, RBMY1A1, Rc3h1, Rdh10, Rgs8, Rin2, Rmnd1,
Rnaseh2a, Rnd1, Zfp36, Rnf152, Rnf186, Rnf207, Rnf38, Rnf4, Rngtt, Robo2, Rora, Rpl18, Rpl22, Rpl36, Rpl7a, Rpp40, Rps15, Rps19, Rps27a, Rps28, Rps6ka1, Rps6kb2, Rrp1, Rtn1, Rtn4,
Rtp1, Rundc1, Samsn1, Sar1a, Scarb1, Scarb2, Scpep1, Scrib, Scyl1, Sdccag8, Sec23ip, Sec61a1, Sel1l, Serpina5, Serpinc1, Sez6, Sez6l2, Sf3b2, Sh2d3c, Sh3bp4, Shoc2, Sirt5, Sirt6, Ski, Skp2,
Slc25a25, Slc25a30, Slc25a37, Slc35b3, Slc35b4, Slc3a2, Slc45a1, Slc4a2, Slit3, Smad5, Smad6, Smarcal1, Smu1, Smyd1, Snap23, Snrpa1, Snrpc, Snx1, Snx17, Snx3, Socs3, Specc1, Sphk2, Srd5a1, Srebf1,
St6gal1, Stard13, Stau1, Stau2, Stk25, Stx7, Sulf1, Sumf1, Syt3, Taar9, Taf13, Tbc1d1, Tbc1d10c, Tbc1d2, Tcea3, Tcf15, Tcn2, Tectb, Tex2, Tfpt, Tgfbi, Thap11, Thoc6, Thrsp, Timm13,
Tll2, Tm2d3, Tm9sf3, Tmbim4, Tmco4, Tmem115, Tmem129, Tmem131, Tmem134, Tmem147, Tmem158, Tmem17, Tmem39a, Tmem88, Tmtc1, Tmtc3, Tnfaip1, Tnfrsf1b, Tnfsf11, Tnnt1, Tom1l2, Tomm20, Tor1aip1, Tor2a, Tor3a,
Tpr, Tpt1, Trak2, Trh, Trim9, Tspyl1, Ttyh1, Tuft1, Txndc12, Tyrp1, Uaca, Ubc, Ube2f, Ube2v1, Ubqln4, Ubr2, Ung, Unk, Usp5, Usp9y, Ust, Vav2, Vps72, Wdr18, Wdr27,
Wdr74, Wnt10b, Wnt4, Wnt8b, Xkr9, Xrcc1, Yif1b, Yipf1, Ypel4, Zbtb40, Zbtb7b, Zbtb7c, Zdhhc5, Zfand2a, Zfyve28, Zzz3

Study: PMID:19666523
